Organism: Homo sapiens
Source: Harmonizome dataset HMDB Metabolites of Enzymes
Set type: metabolite
Association: protein-metabolite associations by manual literature curation
Measurement: association by literature curation

Genes (34):
APOA1 APOA4 APOA5 APOB APOC3 APOE CD36 CEL CES1 CETP CPT1A CPT1B CPT2 DGAT1 DGAT2 LIPA LIPC LIPE LIPF LIPG LPL MGLL MOGAT1 MOGAT2 MOGAT3
MTTP P4HB PLB1 PNLIP PNLIPRP1 PNLIPRP2 PNPLA3 PNPLA4 SLC27A1

Gene list: TG(18:3(9Z,12Z,15Z)/20:4(8Z,11Z,14Z,17Z)/22:6(4Z,7Z,10Z,13Z,16Z,19Z))
Link: http://www.hmdb.ca/metabolites/HMDB55328
